Organism: Danio rerio
Source: ZFIN single-gene phenotypes, by affected structure or process
Aspect: biological process

Genes whose perturbation gives this phenotype (2):
- plk1 (polo-like kinase 1 (Drosophila)): (disrupted) WT + MO2-plk1 ZDB-PUB-100621-32
- pdcd2 (programmed cell death 2): (process quality) WT + MO2-pdcd2 ZDB-PUB-120718-38

Further genes annotated to more specific terms (1):
- ewsr1a (EWS RNA binding protein 1a)

Phenotype: mitotic spindle assembly
Mitotic bipolar spindle assembly begins with spindle microtubule nucleation from the separated spindle pole body, includes spindle elongation during prometaphase, and is complete when all kinetochores are stably attached the spindle, and the spindle assembly checkpoint is satisfied.
Identifier: GO:0090307
Synonyms: spindle assembly involved in mitosis
Parent terms: is a mitotic spindle organization; is a spindle assembly; part of mitotic sister chromatid segregation
Child terms with annotated genes: mitotic spindle midzone assembly (1)
